Phenotype: Increased circulating osteocalcin level
Species: Homo sapiens
Database: Human Phenotype Ontology gene annotations
Description: An elevated level of osteocalcin in the blood.
Identifier: HP:0031428
Parent terms: is a Abnormal circulating osteocalcin level

Genes with this phenotype in their diseases (5):
- FAM20A (FAM20A golgi associated secretory pathway pseudokinase): Enamel-renal syndrome (ORPHA:1031, very frequent)
- ESR1 (estrogen receptor 1): estrogen resistance syndrome (OMIM:615363, 1/1)
- SLC34A3 (solute carrier family 34 member 3): Hereditary hypophosphatemic rickets with hypercalciuria (ORPHA:157215, very frequent)
- SLC34A1 (solute carrier family 34 member 1): Hereditary hypophosphatemic rickets with hypercalciuria (ORPHA:157215, very frequent)
- ANKH (ANKH inorganic pyrophosphate transport regulator): craniometaphyseal dysplasia, autosomal dominant (OMIM:123000, 1/1)
